Organism: Mus musculus
Source: Mouse Genome Informatics, Mammalian Phenotype annotations of single-gene genotypes

Genes whose perturbation gives this phenotype (2):
- Gja1 (gap junction protein, alpha 1): Gja1<W45X>/Gja1<W45X> PMID:15548583
- vsd: vsd/vsd PMID:15548583

Phenotype: abnormal coronary vein morphology
any structural anomaly of any of the veins that return blood from the heart muscles to the right atrium through the coronary sinus
Identifier: MP:0010453
Parent terms: is a abnormal vein morphology; is a abnormal coronary vessel morphology
